Organism: Arabidopsis thaliana
Source: Gene Ontology annotations
Aspect: cellular component
Evidence codes: IBA biological aspect of ancestor; IDA direct assay; IEA electronic annotation; IMP mutant phenotype

Genes annotated directly (15):
- AT1G09320 (agenet domain-containing protein): colocalizes with, IDA PMID:30382101; IBA | located in, IDA PMID:30382101; IDA PMID:30425322
- AT3G06520 (agenet domain-containing protein): colocalizes with, IBA
- DRS1 (DROUGHT SENSITIVE 1): is active in, IBA
- EDM2 (ENHANCED DOWNY MILDEW 2): is active in, IMP PMID:24248388; IBA
- ELP1 (EDM2-like protein1): is active in, IBA
- HTA12 (histone H2A 12): located in, IDA PMID:24995981; IEA
- HTA6 (histone H2A 6): located in, IDA PMID:24995981; IEA
- HTA7 (histone H2A 7): located in, IDA PMID:24995981; IEA
- MBD5 (methyl-CPG-binding domain protein 5): located in, IDA PMID:15010609
- MBD6 (methyl-CPG-binding domain 6): located in, IDA PMID:15010609
- NRPD2A (nuclear RNA polymerase D2A): located in, IDA PMID:15766525
- OBE1 (potyvirus VPg interacting protein (DUF1423)): located in, IDA PMID:30338215
- ORC2 (origin recognition complex second largest subunit 2): is active in, IBA
- SUVH2 (SU(VAR)3-9 homolog 2): located in, IDA PMID:15775980
- TFL2 (uncharacterized protein): located in, IDA PMID:16361394; IEA

Further genes annotated to more specific terms (2):
AT5G40530, DRD1

GO term: heterochromatin
A compact and highly condensed form of chromatin that is refractory to transcription.
Identifier: GO:0000792
Synonyms: transcriptionally inactive chromatin; transcriptionally silent chromatin
Parent terms: is a chromatin
Child terms with annotated genes: pericentric heterochromatin (2); rDNA heterochromatin (1)
